Disease: complex cortical dysplasia with other brain malformations 11
Species: Xenopus tropicalis
Database: Alliance of Genome Resources disease annotations
Description: A complex cortical dysplasia with other brain malformations characterized by dilated ventricles and reduced white matter and associated with axonal developmental defects that has material basis in homozygous or compound heterozygous mutation in the KIF26A gene on chromosome 14q32.
Identifier: DOID:0061142
Synonyms: CDCBM11
Parent terms: is a autosomal recessive disease; is a complex cortical dysplasia with other brain malformations
Evidence codes: IEA electronic annotation

Associated genes (1):
- kif26a (kinesin family member 26A): implicated via orthology, IEA based on KIF26A (Hsa)
